Transcription factor: Egr1 (early growth response 1)
Species: Mus musculus
Database: TFLink, small-scale evidence

Targets (94):
- Col1a2 (collagen, type I, alpha 2): inferred by curator [TRED]; PMID 17202159
- Tnf (tumor necrosis factor): inferred by curator [TRED, TRRUST]; PMID 18651635, 17567466, 11856733, 12509451, 15940638, 11997234 and 3 more
- Il12a (interleukin 12a): inferred by curator [TRRUST]; PMID 17117479, 29087512
- Pdx1 (pancreatic and duodenal homeobox 1): inferred by curator [TRRUST]; PMID 17150967, 29087512
- Hmox1 (heme oxygenase 1): inferred by curator [TRED]; PMID 17202159
- Vegfb (vascular endothelial growth factor B): inferred by curator [TRED]; PMID 17202159
- Chrna7 (cholinergic receptor, nicotinic, alpha polypeptide 7): inferred by curator [TRRUST]; PMID 16033766, 29087512
- Tk1 (thymidine kinase 1): chromatin immunoprecipitation assay, inferred by curator [GTRD, TRRUST]; PMID 8035803, 29087512, 27924024
- Trp53 (transformation related protein 53): chromatin immunoprecipitation assay, inferred by curator [GTRD, TRRUST]; PMID 15958557, 29087512, 27924024
- Birc5 (baculoviral IAP repeat-containing 5): inferred by curator [TRRUST]; PMID 29087512, 19767411
- Eno1 (enolase 1, alpha non-neuron): inferred by curator [TRRUST]; PMID 15970516, 29087512
- Cacna1e (calcium channel, voltage-dependent, R type, alpha 1E subunit): inferred by curator [TRED]; PMID 17202159
- Ggps1 (geranylgeranyl diphosphate synthase 1): inferred by curator [TRRUST]; PMID 29087512, 21321112
- Cacna1h (calcium channel, voltage-dependent, T type, alpha 1H subunit): inferred by curator [TRRUST]; PMID 29087512, 22431737
- Mmp9 (matrix metallopeptidase 9): inferred by curator [TRRUST]; PMID 29087512, 20332214
- Ache (acetylcholinesterase): chromatin immunoprecipitation assay, inferred by curator [GTRD, ORegAnno, PAZAR, TRED, TRRUST]; PMID 7829523, 26578589, 7559515, 18971253, 27924024, 17202159 and 1 more
- Gnrh1 (gonadotropin releasing hormone 1): inferred by curator [TRRUST]; PMID 19095772, 29087512
- Map1lc3b (microtubule-associated protein 1 light chain 3 beta): inferred by curator [TRRUST]; PMID 29087512, 18830406
- Ltb (lymphotoxin B): inferred by curator [TRRUST]; PMID 8786306, 29087512
- Serpine1 (serine (or cysteine) peptidase inhibitor, clade E, member 1): inferred by curator [TRRUST]; PMID 29087512, 17197388
- Or1x2 (olfactory receptor family 1 subfamily X member 2): inferred by curator [TRED]; PMID 17202159
- Ppp1r1b (protein phosphatase 1, regulatory inhibitor subunit 1B): chromatin immunoprecipitation assay, inferred by curator [GTRD, TRRUST]; PMID 22593050, 29087512, 27924024
- Gad1 (glutamate decarboxylase 1): inferred by curator [TRED]; PMID 17202159
- Flt3 (FMS-like tyrosine kinase 3): inferred by curator [TRED]; PMID 17202159
- Crebbp (CREB binding protein): inferred by curator [TRRUST]; PMID 29087512, 15225550
- Sltm (SAFB-like, transcription modulator): chromatin immunoprecipitation assay, inferred by curator [GTRD, TRRUST]; PMID 27924024, 29087512, 12569082
- Bnip3 (BCL2/adenovirus E1B interacting protein 3): chromatin immunoprecipitation assay, inferred by curator [GTRD, TRRUST]; PMID 16908043, 29087512, 27924024
- Mapk8 (mitogen-activated protein kinase 8): inferred by curator [TRRUST]; PMID 29087512, 9671412
- Ccnd2 (cyclin D2): inferred by curator [TRRUST]; PMID 29087512, 14751836
- Lhb (luteinizing hormone beta): inferred by curator [TRRUST]; PMID 22508984, 10319325, 22865884, 17244763, 8703054, 29087512; inferred by curator [TRED]; PMID 17202159
- Tgfbr2 (transforming growth factor, beta receptor II): chromatin immunoprecipitation assay, inferred by curator [GTRD, TRRUST]; PMID 12237943, 29087512, 27924024
- Fgfr3 (fibroblast growth factor receptor 3): inferred by curator [TRED]; PMID 17202159
- Pten (phosphatase and tensin homolog): chromatin immunoprecipitation assay, inferred by curator [GTRD, TRRUST]; PMID 19597464, 29087512, 27924024, 12917634
- Itgb6 (integrin beta 6): inferred by curator [TRRUST]; PMID 22094456, 29087512
- Mapk14 (mitogen-activated protein kinase 14): inferred by curator [TRRUST]; PMID 29087512, 9671412
- Ctsl (cathepsin L): chromatin immunoprecipitation assay, inferred by curator [GTRD, TRED]; PMID 27924024, 17202159
- Gadd45a (growth arrest and DNA-damage-inducible 45 alpha): inferred by curator [TRRUST]; PMID 29087512, 15616591
- Stim1 (stromal interaction molecule 1): inferred by curator [TRRUST]; PMID 20123987, 29087512
- Ccn1 (cellular communication network factor 1): inferred by curator [TRED]; PMID 17202159
- Cxcl2 (C-X-C motif chemokine ligand 2): inferred by curator [TRRUST]; PMID 29087512, 12468449
- Thbs1 (thrombospondin 1): inferred by curator [TRED]; chromatin immunoprecipitation assay, inferred by curator [GTRD, TRED]; PMID 17202159, 27924024; inferred by curator [TRRUST]; PMID 16227405, 29087512
- Igf1r (insulin-like growth factor I receptor): inferred by curator [TRRUST]; PMID 19965784, 29087512
- Trp73 (transformation related protein 73): inferred by curator [TRRUST]; PMID 16990849, 29087512, 23149912
- Fas (Fas cell surface death receptor): chromatin immunoprecipitation assay, inferred by curator [GTRD, TRED, TRRUST]; PMID 17202159, 27924024, 29087512, 14751836
- Bax (BCL2-associated X protein): inferred by curator [TRRUST]; PMID 29087512, 19137013
- Ptges (prostaglandin E synthase): chromatin immunoprecipitation assay, inferred by curator [GTRD, TRRUST]; PMID 12034740, 20110555, 29087512, 27924024
- Icam1 (intercellular adhesion molecule 1): chromatin immunoprecipitation assay, inferred by curator [GTRD, TRED, TRRUST]; PMID 17202159, 29087512, 27924024, 8666932
- Id3 (inhibitor of DNA binding 3): inferred by curator [TRRUST]; PMID 17878368, 29087512
- Smad7 (SMAD family member 7): inferred by curator [TRRUST]; PMID 29087512, 17200022
- Jund (jun D proto-oncogene, AP-1 transcription factor subunit): inferred by curator [TRRUST]; PMID 1714380, 29087512
- Hsd11b2 (hydroxysteroid 11-beta dehydrogenase 2): chromatin immunoprecipitation assay, inferred by curator [GTRD, TRRUST]; PMID 15659537, 29087512, 27924024
- F3 (coagulation factor III, tissue factor): inferred by curator [TRED, TRRUST]; PMID 17202159, 20671239, 29087512
- Cbx2 (chromobox 2): inferred by curator [TRED]; PMID 17202159
- Ngb (neuroglobin): inferred by curator [TRRUST]; PMID 29087512, 22239089
- Ndrg1 (N-myc downstream regulated gene 1): inferred by curator [TRRUST]; PMID 29087512, 17909017
- Tubb4b (tubulin, beta 4B class IVB): inferred by curator [TRED]; PMID 17202159
- Srf (serum response factor): inferred by curator [TRED]; PMID 17202159
- Spint1 (serine protease inhibitor, Kunitz type 1): chromatin immunoprecipitation assay, inferred by curator [GTRD, TRED]; PMID 27924024, 17202159
- Rcan1 (regulator of calcineurin 1): chromatin immunoprecipitation assay, inferred by curator [GTRD, TRRUST]; PMID 24218457, 29087512, 27924024
- Nr4a1 (nuclear receptor subfamily 4, group A, member 1): inferred by curator [TRRUST]; PMID 8413214, 29087512
- Th (tyrosine hydroxylase): inferred by curator [TRRUST]; PMID 19387849, 29087512
- Syn2 (synapsin II): chromatin immunoprecipitation assay, inferred by curator [GTRD, TRRUST]; PMID 27924024, 29087512, 8034599
- Il2 (interleukin 2): inferred by curator [TRRUST]; PMID 10656874, 29087512
- Wnt4 (WNT family member 4): inferred by curator [TRRUST]; PMID 29087512, 25012664
- Ccl2 (C-C motif chemokine ligand 2): inferred by curator [TRRUST]; PMID 29087512, 12468449
- Ptprz1 (protein tyrosine phosphatase receptor type Z, polypeptide 1): inferred by curator [TRRUST]; PMID 18556777, 29087512
- Epo (erythropoietin): inferred by curator [TRRUST]; PMID 29087512, 24695083
- Fgf2 (fibroblast growth factor 2): inferred by curator [TRRUST]; PMID 11169739, 29087512
- Nol3 (nucleolar protein 3 (apoptosis repressor with CARD domain)): inferred by curator [TRED]; PMID 17202159
- Mmp14 (matrix metallopeptidase 14 (membrane-inserted)): chromatin immunoprecipitation assay, inferred by curator [GTRD, TRED, TRRUST]; PMID 17202159, 10428849, 29087512, 27924024
- Jun (Jun proto-oncogene, AP-1 transcription factor subunit): chromatin immunoprecipitation assay, inferred by curator [GTRD, TRRUST]; PMID 19387849, 29087512, 27924024
- Il1b (interleukin 1 beta): chromatin immunoprecipitation assay, inferred by curator [GTRD, TRRUST]; PMID 29087512, 27924024, 12468449
- Myc (Myc proto-oncogene, bHLH transcription factor): inferred by curator [TRED]; PMID 17202159
- Met (met proto-oncogene, receptor tyrosine kinase): inferred by curator [TRRUST]; PMID 29087512, 12569082; inferred by curator [TRED]; PMID 17202159
- Ntrk1 (neurotrophic tyrosine kinase, receptor, type 1): inferred by curator [TRRUST]; PMID 18378044, 29087512
- Ptges2 (prostaglandin E synthase 2): inferred by curator [TRRUST]; PMID 12034740, 29087512
- Il4 (interleukin 4): inferred by curator [TRRUST]; PMID 19915002, 29087512
- Gadd45b (growth arrest and DNA-damage-inducible 45 beta): inferred by curator [TRRUST]; PMID 29087512, 15616591
- Pnmt (phenylethanolamine-N-methyltransferase): inferred by curator [TRRUST]; PMID 9254668, 29087512
- Fasl (Fas ligand): inferred by curator [TRED]; PMID 17202159
- Itga7 (integrin alpha 7): inferred by curator [TRRUST]; PMID 9254668, 29087512
- Ngfr (nerve growth factor receptor (TNFR superfamily, member 16)): inferred by curator [TRRUST]; PMID 18378044, 29087512, 17916431
- Socs1 (suppressor of cytokine signaling 1): chromatin immunoprecipitation assay, inferred by curator [GTRD, TRRUST]; PMID 29087512, 15545275, 27924024
- Cdkn1c (cyclin dependent kinase inhibitor 1C): inferred by curator [TRRUST]; PMID 18513743, 29087512
- Ifngr1 (interferon gamma receptor 1): chromatin immunoprecipitation assay, inferred by curator [GTRD, TRRUST]; PMID 29087512, 27924024, 23935197
- Cdkn2d (cyclin dependent kinase inhibitor 2D): inferred by curator [TRRUST]; PMID 29087512, 14751836
- Prkar1b (protein kinase, cAMP dependent regulatory, type I beta): chromatin immunoprecipitation assay, inferred by curator [GTRD, TRED]; PMID 27924024, 17202159
- Cdk5r1 (cyclin dependent kinase 5, regulatory subunit 1): inferred by curator [TRRUST]; PMID 29087512, 23668392
- Galk1 (galactokinase 1): chromatin immunoprecipitation assay, inferred by curator [GTRD, TRED]; PMID 27924024, 17202159
- Ifngr2 (interferon gamma receptor 2): chromatin immunoprecipitation assay, inferred by curator [GTRD, TRED]; PMID 27924024, 17202159
- Egr1 (early growth response 1): chromatin immunoprecipitation assay, inferred by curator [GTRD, TRED]; PMID 27924024, 17202159
- Cat (catalase): inferred by curator [TRRUST]; PMID 7798257, 29087512
- Ccnd1 (cyclin D1): inferred by curator [TRRUST]; PMID 19850937, 29087512
- Twist1 (twist basic helix-loop-helix transcription factor 1): inferred by curator [TRED]; PMID 17202159
